Organism: Homo sapiens
Source: ChEA3 tissue library, ovary
Content: genes co-expressed with the factor in samples of this tissue

Co-expressed genes (300):
ZNF700, CTD-2666L21.1, H4C3, IGHV1OR15-2, ZNF443, APLF, ZNF627, GSTCD, SYCP3, ARHGEF26, GMPSP1, ZNF441, HRC, RP11-328L11.1, ZNF101P2, RPS23P8, ZNF329, ZNF561, ZNF709, PDCL, ZNF134, AC004076.7, H3C1, HMGN1P8, MTND6P12,
FGF23, RP11-356M20.2, CETN3, NCBP1, TBCAP1, RP11-8L18.2, FGF8, RP11-113I24.1, RP11-40C6.2, COL8A1, RP11-563H6.1, NUP43, RPL23P4, LCE3D, RP11-690G19.4, YEATS4, AC016753.1, AC079150.2, RP11-691N7.6, ZNF564, ZNF878, ZNF253, RP3-406A7.5, KAT7, LCMT2,
RP11-1029F8.1, CTD-2062F14.2, ZNF844, RP11-366M4.17, SVIP, CNOT7, ZNF440, ZNF791, GCC1, C17orf78, CAPN12, PPIAP20, MLLT10P1, RPL10AP2, GMPR, ACRV1, RP11-795F19.5, RPL10P3, CTD-2510F5.6, CEMP1, DBT, RPS6P7, CTD-2331H12.5, MTND6P24, ZNF730,
RPL7P40, RSU1P2, RP11-562I5.1, RP3-355L5.3, ARHGAP12, STK33P1, PPP2R2C, RP11-402P6.13, KLHL34, LCE3E, SPAST, GINS1, ZSCAN26, ZNF681, RP4-814D15.2, H2BC4, DUSP19, SOAT2, H3C2, HNRNPA1P3, RLF, CLIC2, AC008914.1, NDUFAF8, LIN54,
AFG2A, RP11-792A8.1, RPS29, RP11-667M19.1, DNAJB5P1, RP11-715G15.2, STX6, RP11-174N3.4, SPACA6, ATL3, BEX5, ANK3, ZNF100, ZNF876P, ZNF708, CCP110, C12orf71, FUT5, RP11-306K13.1, XAGE2, ARL8A, RP11-603J24.9, SLC17A8, SHMT1P1, RP11-511I11.2,
RPS27A, RP3-399J4.2, SALL4P7, RP11-777B9.5, H2BC11, SPIN4, MTF2, AC009014.3, ZNF230, BPIFB9P, ZFP28, ACVR2B, CCDC158, HMGN1P26, KLRC4, ZNF525, CELF4, NKX6-2, EIF4A3, H1-2, ZNF43, PPP2R5E, ZNF727, FRG1HP, PPP4R2,
MTCO1P46, ZDHHC4P1, NEMF, SLC4A7, RP11-582E3.5, AC009948.7, CDS1, CTC-344H19.6, ZNF726, OR11I1P, RP11-583F2.1, FAM217A, SLC6A11, DPP6, RP11-32B5.2, VPS35P1, RPS12P26, ZNF397, RP11-602M11.4, H2AC4, PSMC1P7, RP11-162A12.3, RP11-540B6.2, RP11-93H10.1, CEACAMP4,
POLR2D, HSPD1P5, RP4-734P14.4, HTN3, ADAM3B, OR2A3P, NUCLEOLINP2, AC007228.8, RP11-48L13.1, ZNF426, AC003989.4, CTD-2544L4.1, RP11-1110J8.1, AC138645.2, RFK, ENY2, RP11-126D17.1, CD46P1, XXBAC-B33L19.15, KCTD18, H3C3, SLC5A11, CCNJP1, OIP5, DDX6,
RP11-689E3.2, TMCC1P1, SUMO2P4, ZNF69, ZNF417, RP11-700P18.2, RPS2P45, WIZP1, NDST3, MTMR9, ZNF396, EEF1DP7, RP11-420K10.1, RP11-473P24.2, ESCO2, PRAMEF32P, AC098614.2, VDAC1P4, BRD7, MRRFP1, RP1-199H16.6, ACTG1P17, FHIP1A, RP11-335E14.1, RP11-344P13.3,
NECTIN3, HTR1DP1, RPS28, ZNF763, ZMYM2, H2BC13, RP11-329N22.2, UBE2E1, RDM1, KISS1, GLULP5, MICD, AC016549.1, SPDL1, TP53RK, ZDHHC20, MTCYBP22, AC016561.1, PRSS37, AP3B2, KLHL23, H2AC20, OR13A1, TGIF1P1, DNAJB7,
NAPB, ATG16L1, CTD-2331H12.8, CAND1, ASS1P10, RP11-207F8.1, OR1S1, RP11-889L3.4, KLHL11, MTND1P23, RPL39P6, CDNF, ZNF33B, PBRM1, ZNF678, AQP4, NEK4, SIGLEC6, NDUFB4P12, RP11-618I10.2, HMGB3P4, MTDH, SPDYE12, AC002075.3, GINM1,
FAM180A, RPL12P16, RP11-536P16.5, TEX13A, MAGEB6, RNF20, H2AC8, RP11-629O19.1, KB-67B5.12, RPL14P5, CRYZP2, SP4, RPL7P14, DRC1, RP11-380G5.3, HAUS3, MARK2P13, ROCK2, FAM25A, MS4A6E, GRPR, ELOVL7, CDCA2, H2BC8, NFYAP1

Transcription factor: ZNF625 (zinc finger protein 625)
